Organism: Macaca mulatta
Source: Gene Ontology annotations
Aspect: biological process
Evidence codes: IEA electronic annotation

Genes annotated directly: involved in, IEA (11):
- AGO1
- AGO2
- AGO3
- AGO4
- CLP1 (cleavage factor polyribonucleotide kinase subunit 1)
- DHX9 (DExH-box helicase 9)
- DICER1 (dicer 1, ribonuclease III)
- PRKRA (protein activator of interferon induced protein kinase EIF2AK2)
- TARBP2
- TSN (translin)
- TSNAX (translin associated factor X)

GO term: RISC complex assembly
The process in which a single-stranded small RNA is incorporated within the RNA-initiated silencing complex (RISC). The assembly includes the maturation of the small RNA, the stabilization of the complex by accessory proteins of the RISC complex, duplex separation and the release of the second strand, forming a base-pairing complement complex that mediates gene silencing by small RNA.
Identifier: GO:0070922
Parent terms: is a protein-RNA complex assembly; part of regulatory ncRNA-mediated gene silencing
